Organism: Xenopus laevis
Source: Xenbase phenotype annotations

Genes whose perturbation gives this phenotype (9):
- dnmbp.L (dynamin binding protein L homeolog): morpholino injection PMID:30863317
- dnmbp.S (dynamin binding protein S homeolog): morpholino injection PMID:30863317
- dvl2.L (dishevelled segment polarity protein 2 L homeolog): mRNA injection PMID:26079437
- dvl2.S (dishevelled segment polarity protein 2 S homeolog): mRNA injection PMID:26079437
- kif13b.L (kinesin family member 13B L homeolog): morpholino injection PMID:26079437
- kif13b.S (kinesin family member 13B S homeolog): morpholino injection PMID:26079437
- prickle3.L (prickle homolog 3 L homeolog): morpholino injection PMID:26079437
- vangl2.L (VANGL planar cell polarity protein 2 L homeolog): morpholino injection PMID:26079437
- vangl2.S (VANGL planar cell polarity protein 2 S homeolog): morpholino injection PMID:26079437

Phenotype: abnormally increased number of multiciliated cell
The presence of an increased number of multiciliated cell.
Identifier: XPO:0131098
Synonyms: Extra multiciliated cell
